Organism: Homo sapiens
Source: Harmonizome dataset GO Biological Process Annotations 2015
Set type: biological process

Genes (11):
BMP4, BMP7, FGF10, FGF8, GATA3, OSR1, OSR2, PAX2, PAX8, REN, ZBTB16

Gene list: mesonephros development
The process whose specific outcome is the progression of the mesonephros over time, from its formation to the mature structure. In mammals, the mesonephros is the second of the three embryonic kidneys to be established and exists only transiently. In lower vertebrates such as fish and amphibia, the mesonephros will form the mature kidney. (Gene Ontology, GO_0001823)
Link: http://amigo.geneontology.org/amigo/term/GO:0001823
